microRNA set: bBAF complex (GO:0140092)
Species: Homo sapiens
Database: miEAA, GO Annotations indirect mature

microRNAs (283):
hsa-let-7a-2-3p, hsa-let-7a-3p, hsa-let-7a-5p, hsa-let-7b-3p, hsa-let-7b-5p, hsa-let-7c-5p, hsa-let-7e-5p, hsa-let-7f-1-3p, hsa-let-7f-2-3p, hsa-let-7g-3p, hsa-let-7i-3p, hsa-miR-1-3p, hsa-miR-100-5p, hsa-miR-101-3p, hsa-miR-103a-3p, hsa-miR-107, hsa-miR-1180-5p, hsa-miR-1182, hsa-miR-1184, hsa-miR-1185-1-3p, hsa-miR-1185-2-3p, hsa-miR-1200, hsa-miR-1205, hsa-miR-124-3p, hsa-miR-1256,
hsa-miR-125b-5p, hsa-miR-126-5p, hsa-miR-1260b, hsa-miR-1266-5p, hsa-miR-127-5p, hsa-miR-1275, hsa-miR-1295a, hsa-miR-1303, hsa-miR-1307-3p, hsa-miR-135b-3p, hsa-miR-138-2-3p, hsa-miR-139-5p, hsa-miR-143-3p, hsa-miR-144-3p, hsa-miR-145-5p, hsa-miR-153-3p, hsa-miR-155-5p, hsa-miR-16-5p, hsa-miR-17-3p, hsa-miR-181a-2-3p, hsa-miR-185-5p, hsa-miR-186-5p, hsa-miR-18a-3p, hsa-miR-191-3p, hsa-miR-192-3p,
hsa-miR-192-5p, hsa-miR-193b-3p, hsa-miR-196a-3p, hsa-miR-196a-5p, hsa-miR-199a-3p, hsa-miR-199a-5p, hsa-miR-19a-3p, hsa-miR-19a-5p, hsa-miR-19b-1-5p, hsa-miR-19b-2-5p, hsa-miR-19b-3p, hsa-miR-203a-3p, hsa-miR-206, hsa-miR-21-5p, hsa-miR-214-5p, hsa-miR-215-5p, hsa-miR-216a-5p, hsa-miR-218-5p, hsa-miR-221-3p, hsa-miR-222-3p, hsa-miR-25-3p, hsa-miR-2681-5p, hsa-miR-26b-5p, hsa-miR-296-3p, hsa-miR-302c-5p,
hsa-miR-30c-5p, hsa-miR-31-5p, hsa-miR-3129-3p, hsa-miR-3143, hsa-miR-3149, hsa-miR-3150b-3p, hsa-miR-3158-5p, hsa-miR-3160-3p, hsa-miR-3173-3p, hsa-miR-3176, hsa-miR-3177-5p, hsa-miR-3182, hsa-miR-3183, hsa-miR-3190-3p, hsa-miR-32-5p, hsa-miR-3202, hsa-miR-320a-3p, hsa-miR-324-3p, hsa-miR-324-5p, hsa-miR-326, hsa-miR-328-3p, hsa-miR-329-5p, hsa-miR-331-3p, hsa-miR-33a-5p, hsa-miR-33b-5p,
hsa-miR-342-5p, hsa-miR-34a-5p, hsa-miR-3529-3p, hsa-miR-3611, hsa-miR-3613-3p, hsa-miR-3613-5p, hsa-miR-3618, hsa-miR-363-3p, hsa-miR-3664-3p, hsa-miR-367-3p, hsa-miR-3680-3p, hsa-miR-3688-5p, hsa-miR-376a-2-5p, hsa-miR-376a-5p, hsa-miR-377-3p, hsa-miR-378a-3p, hsa-miR-381-3p, hsa-miR-382-3p, hsa-miR-3910, hsa-miR-3912-3p, hsa-miR-3973, hsa-miR-412-3p, hsa-miR-423-3p, hsa-miR-4260, hsa-miR-4282,
hsa-miR-4289, hsa-miR-4303, hsa-miR-4306, hsa-miR-432-3p, hsa-miR-4324, hsa-miR-4328, hsa-miR-4464, hsa-miR-4467, hsa-miR-4476, hsa-miR-4477a, hsa-miR-448, hsa-miR-4487, hsa-miR-4490, hsa-miR-450a-2-3p, hsa-miR-450b-5p, hsa-miR-4518, hsa-miR-4525, hsa-miR-4533, hsa-miR-455-3p, hsa-miR-4642, hsa-miR-4644, hsa-miR-4649-3p, hsa-miR-4652-3p, hsa-miR-4665-5p, hsa-miR-4666a-3p,
hsa-miR-4667-3p, hsa-miR-4684-5p, hsa-miR-4691-5p, hsa-miR-4695-3p, hsa-miR-4698, hsa-miR-4699-5p, hsa-miR-4708-3p, hsa-miR-4723-3p, hsa-miR-4723-5p, hsa-miR-4743-3p, hsa-miR-4748, hsa-miR-4750-3p, hsa-miR-4768-3p, hsa-miR-4770, hsa-miR-4774-5p, hsa-miR-4784, hsa-miR-4789-5p, hsa-miR-484, hsa-miR-485-3p, hsa-miR-488-3p, hsa-miR-493-3p, hsa-miR-493-5p, hsa-miR-5010-5p, hsa-miR-506-3p, hsa-miR-507,
hsa-miR-516a-3p, hsa-miR-516b-3p, hsa-miR-5193, hsa-miR-5195-3p, hsa-miR-520f-5p, hsa-miR-520g-3p, hsa-miR-520h, hsa-miR-524-3p, hsa-miR-525-3p, hsa-miR-539-3p, hsa-miR-543, hsa-miR-544a, hsa-miR-544b, hsa-miR-548aa, hsa-miR-548ac, hsa-miR-548ae-3p, hsa-miR-548ah-3p, hsa-miR-548aj-3p, hsa-miR-548am-3p, hsa-miR-548ap-3p, hsa-miR-548aq-3p, hsa-miR-548bb-3p, hsa-miR-548d-3p, hsa-miR-548h-3p, hsa-miR-548j-3p,
hsa-miR-548l, hsa-miR-548n, hsa-miR-548t-3p, hsa-miR-548x-3p, hsa-miR-548z, hsa-miR-552-5p, hsa-miR-557, hsa-miR-5571-5p, hsa-miR-5572, hsa-miR-558, hsa-miR-5583-5p, hsa-miR-561-5p, hsa-miR-5681a, hsa-miR-5682, hsa-miR-5692a, hsa-miR-5698, hsa-miR-5702, hsa-miR-578, hsa-miR-583, hsa-miR-585-5p, hsa-miR-602, hsa-miR-605-3p, hsa-miR-605-5p, hsa-miR-6088, hsa-miR-609,
hsa-miR-6134, hsa-miR-615-3p, hsa-miR-626, hsa-miR-628-5p, hsa-miR-643, hsa-miR-644a, hsa-miR-6507-3p, hsa-miR-6510-3p, hsa-miR-6512-5p, hsa-miR-656-3p, hsa-miR-664a-3p, hsa-miR-671-5p, hsa-miR-6730-5p, hsa-miR-6738-3p, hsa-miR-6748-3p, hsa-miR-6749-3p, hsa-miR-6751-5p, hsa-miR-6769b-3p, hsa-miR-6770-3p, hsa-miR-6772-5p, hsa-miR-6792-3p, hsa-miR-6795-3p, hsa-miR-6803-5p, hsa-miR-6823-5p, hsa-miR-6830-5p,
hsa-miR-6870-3p, hsa-miR-6870-5p, hsa-miR-6872-3p, hsa-miR-6876-3p, hsa-miR-6876-5p, hsa-miR-6887-3p, hsa-miR-6888-5p, hsa-miR-6890-3p, hsa-miR-6891-5p, hsa-miR-7-1-3p, hsa-miR-7-2-3p, hsa-miR-7109-3p, hsa-miR-7109-5p, hsa-miR-7110-3p, hsa-miR-7111-3p, hsa-miR-7111-5p, hsa-miR-7114-3p, hsa-miR-7162-3p, hsa-miR-7162-5p, hsa-miR-744-5p, hsa-miR-765, hsa-miR-7854-3p, hsa-miR-8063, hsa-miR-8065, hsa-miR-876-3p,
hsa-miR-877-3p, hsa-miR-891a-3p, hsa-miR-92a-3p, hsa-miR-92b-3p, hsa-miR-93-3p, hsa-miR-937-5p, hsa-miR-98-3p, hsa-miR-98-5p
